Organism: Homo sapiens
Source: PathWhiz, Enrichment Map gene sets

Genes (8):
NFKB1 PLCB1 ITPR1 PRKCB GNB1 GNAQ GNG2 HRH1

Pathway: Ketotifen H1-Antihistamine Action
Identifier: PW060812
